# LINC01443

Organism: Homo sapiens
Source: Enrichr library lncHUB lncRNA Co-Expression
Set type: genes whose expression correlates most with the named gene across public RNA-seq samples
Resource: https://amp.pharm.mssm.edu/lnchub/

Genes (100):
- ABCB5 (ATP binding cassette subfamily B member 5)
- ABCD1 (ATP binding cassette subfamily D member 1)
- ACCSL (1-aminocyclopropane-1-carboxylate synthase homolog (inactive) like)
- AGPAT1 (1-acylglycerol-3-phosphate O-acyltransferase 1)
- ALX1 (ALX homeobox 1)
- ANXA5 (annexin A5)
- AP1S2 (adaptor related protein complex 1 subunit sigma 2)
- ATP10A (ATPase phospholipid transporting 10A (putative))
- C10orf90 (chromosome 10 open reading frame 90)
- CA14 (carbonic anhydrase 14)
- CABLES1 (Cdk5 and Abl enzyme substrate 1)
- CAPN3 (calpain 3)
- CDK2 (cyclin dependent kinase 2)
- CEP295NL (CEP295 N-terminal like)
- CHCHD6 (coiled-coil-helix-coiled-coil-helix domain containing 6)
- CLCN7 (Cl-/H+ antiporter 7)
- CYTH3 (cytohesin 3)
- ENTHD1 (ENTH domain containing 1)
- EXTL1 (exostosin like glycosyltransferase 1)
- FAM167B (family with sequence similarity 167 member B)
- FARP2 (FERM, ARH/RhoGEF and pleckstrin domain protein 2)
- FBXO7 (F-box protein 7)
- FMN1 (formin 1)
- GAPDHS (glyceraldehyde-3-phosphate dehydrogenase, spermatogenic)
- GLMP (glycosylated lysosomal membrane protein)
- GPR137B (G protein-coupled receptor 137B)
- GPR143 (G protein-coupled receptor 143)
- GYG2 (glycogenin 2)
- GYPC (glycophorin C (Gerbich blood group))
- HPS4 (HPS4 biogenesis of lysosomal organelles complex 3 subunit 2)
- HPS5 (HPS5 biogenesis of lysosomal organelles complex 2 subunit 2)
- IGSF3 (immunoglobulin superfamily member 3)
- IL12RB2 (interleukin 12 receptor subunit beta 2)
- IRF4 (interferon regulatory factor 4)
- ITPKB (inositol-trisphosphate 3-kinase B)
- KCNAB2 (potassium voltage-gated channel subfamily A regulatory beta subunit 2)
- LRRN4CL (LRRN4 C-terminal like)
- LURAP1 (leucine rich adaptor protein 1)
- LZTS1 (leucine zipper tumor suppressor 1)
- MFSD12 (major facilitator superfamily domain containing 12)
- MGAT5B (alpha-1,6-mannosylglycoprotein 6-beta-N-acetylglucosaminyltransferase B)
- MITF (melanocyte inducing transcription factor)
- MLANA (melan-A)
- MMP17 (matrix metallopeptidase 17)
- MYEF2 (myelin expression factor 2)
- MYO10 (myosin X)
- NSG1 (neuronal vesicle trafficking associated 1)
- OCA2 (OCA2 melanosomal transmembrane protein)
- OR7A5 (olfactory receptor family 7 subfamily A member 5)
- OR7C1 (olfactory receptor family 7 subfamily C member 1)
- OSTM1 (osteoclastogenesis associated transmembrane protein 1)
- P2RX7 (purinergic receptor P2X 7)
- PARVB (parvin beta)
- PAX3 (paired box 3)
- PHACTR1 (phosphatase and actin regulator 1)
- PIR (pirin)
- PLEKHO2 (pleckstrin homology domain containing O2)
- PLOD3 (procollagen-lysine,2-oxoglutarate 5-dioxygenase 3)
- PLXNC1 (plexin C1)
- PMEL (premelanosome protein)
- PPT2 (palmitoyl-protein thioesterase 2)
- PPT2-EGFL8 (PPT2-EGFL8 readthrough (NMD candidate))
- PRAME (PRAME nuclear receptor transcriptional regulator)
- PRDM7 (PR/SET domain 7)
- PSEN2 (presenilin 2)
- QPCT (glutaminyl-peptide cyclotransferase)
- RAB38 (RAB38, member RAS oncogene family)
- RANBP10 (RAN binding protein 10)
- RENBP (renin binding protein)
- RGS20 (regulator of G protein signaling 20)
- RTTN (rotatin)
- SDCBP (syndecan binding protein)
- SLC24A5 (solute carrier family 24 member 5)
- SLC45A2 (solute carrier family 45 member 2)
- SLC6A15 (solute carrier family 6 member 15)
- SLC6A17 (solute carrier family 6 member 17)
- SLC7A5 (solute carrier family 7 member 5)
- SNCA (synuclein alpha)
- SNX8 (sorting nexin 8)
- SOX10 (SRY-box transcription factor 10)
- ST3GAL4 (ST3 beta-galactoside alpha-2,3-sialyltransferase 4)
- ST3GAL6 (ST3 beta-galactoside alpha-2,3-sialyltransferase 6)
- ST6GALNAC2 (ST6 N-acetylgalactosaminide alpha-2,6-sialyltransferase 2)
- STX7 (syntaxin 7)
- TBC1D16 (TBC1 domain family member 16)
- TBC1D7 (TBC1 domain family member 7)
- TEKTIP1 (tektin bundle interacting protein 1)
- TFAP2A (transcription factor AP-2 alpha)
- TNFRSF14 (TNF receptor superfamily member 14)
- TRIM63 (tripartite motif containing 63)
- TRPM1 (transient receptor potential cation channel subfamily M member 1)
- TRPV2 (transient receptor potential cation channel subfamily V member 2)
- TSPAN10 (tetraspanin 10)
- TYR (tyrosinase)
- VAT1 (vesicle amine transport 1)
- VPS18 (VPS18 core subunit of CORVET and HOPS complexes)
- VPS33B (VPS33B late endosome and lysosome associated)
- WDR81 (WD repeat domain 81)
- WIPI1 (WD repeat domain, phosphoinositide interacting 1)
- ZNF749 (zinc finger protein 749)
